Organism: Homo sapiens
Source: miEAA, Cellular miRNAome Highly expressed mature

microRNAs (12):
hsa-miR-21-5p hsa-let-7a-5p hsa-miR-10b-5p hsa-miR-22-3p hsa-miR-100-5p hsa-miR-199a-3p hsa-miR-222-3p hsa-miR-26a-5p hsa-let-7f-5p hsa-miR-99b-5p hsa-miR-92a-3p hsa-miR-127-3p

microRNA set: Highly expressed in Satellite cell
